NOS1 (Homo sapiens): relations recorded in curated interaction databases

NOS1 interacts with ADCY9 (BioGRID) [PMID 33961781]; ADRA1A (HPRD) [PMID 12184796]; ADRA1B (HPRD) [PMID 12184796]; ADRA1D (HPRD) [PMID 12184796]; ADRB1 (HPRD) [PMID 12184796]; ADRB2 (HPRD) [PMID 12184796]; ARG1 (HPRD) [PMID 11849441]; ARRDC1 (BioGRID) [PMID 33961781]; ATP2B4 (HPRD) [PMID 11591728]; BDKRB2 (BioGRID/HPRD) [PMID 10681501]; C1orf226 (BioGRID) [PMID 33961781]; CAMK1 (HPRD) [PMID 10400690]; CAMK2A (HPRD) [PMID 10400690]; CAMK4 (HPRD) [PMID 10400690]; CAV3 (HPRD) [PMID 9353265]; CKAP4 (IntAct/BioGRID) [PMID 30021884]; CSNK2B (BioGRID) [PMID 33961781]; CTBP1 (HPRD) [PMID 11590170]; CUL9 (BioGRID) [PMID 33961781]; DCAF11 (BioGRID) [PMID 37689310]; DLG2 (BioGRID/HPRD) [PMID 8625413]; DLG4 (BioGRID/HPRD) [PMID 8625413, 9459447]; DLGAP2 (HPRD) [PMID 10824095]; DMD (BioGRID) [PMID 7545544]; DTNB (BioGRID) [PMID 33961781].
NOS1 interacts with DYNLL1 (BioGRID/HPRD) [PMID 8864115, 33961781]; DYNLL2 (BioGRID) [PMID 33961781]; GRIN2A (IntAct/DIP) [PMID 17360663]; HMOX1 (HPRD) [PMID 11849436]; HS6ST3 (BioGRID) [PMID 33961781]; HSP90AA1 (HPRD) [PMID 11284722]; HSPA4 (BioGRID) [PMID 15466472]; NAA10 (BioGRID) [PMID 33961781]; NOS1AP (BioGRID/HPRD) [PMID 9459447, 33961781]; NOS2 (BioGRID) [PMID 33961781]; NOSIP (BioGRID/HPRD) [PMID 15548660, 33771575]; OS9 (BioGRID) [PMID 33961781]; PFKM (HPRD) [PMID 10187848]; PRKACA (HPRD) [PMID 10400690]; PRKCA (HPRD) [PMID 10400690]; PRKD1 (BioGRID) [PMID 24740233]; PRNP (BioGRID) [PMID 11032878]; PTPN6 (BioGRID/HPRD) [PMID 11511520]; PTPRN (HPRD) [PMID 11043403]; RASD1 (BioGRID/HPRD) [PMID 11086993]; RPS27A (DIP) [PMID 23222885]; SNTA1 (BioGRID/HPRD) [PMID 9412493, 11747091, 33961781]; SNTB1 (BioGRID) [PMID 33961781]; SNTB2 (BioGRID) [PMID 33961781]; SOX2 (BioGRID) [PMID 26607632].
NOS1 interacts with STUB1 (BioGRID) [PMID 15466472, 20729196, 23109339, 32591478]; SYN1 (BioGRID) [PMID 11867766]; UBA52 (DIP) [PMID 23222885]; UBB (DIP) [PMID 23222885]; UBC (IntAct/DIP) [PMID 23222885]; UTRN (BioGRID) [PMID 33961781]; VAC14 (IntAct/HPRD) [PMID 17161399]; ZDHHC23 (BioGRID/HPRD) [PMID 15105416].
NOS1 is in a complex with HSPA1A (CORUM) [PMID 15466472]; STUB1 (CORUM) [PMID 15466472].